Disease: bronchopneumonia
Species: Homo sapiens
Database: Rat Genome Database disease ontology annotations
Description: A pneumonia involving inflammation of lungs that begins in the terminal bronchioles, which become clogged with thick mucus that forms consolidated patches in adjacent lobules. It is caused by bacteria and viruses.
Identifier: DOID:12375
Synonyms: Bronchial Pneumonia; Bronchial Pneumonias; Bronchopneumonias; chest infection - bronchopneumonia; lobular pneumonia
Parent terms: is a bronchial disease; is a pneumonia
Evidence codes: IEP expression pattern; ISO sequence orthology

Genes annotated directly (3):
- CXCR2 (C-X-C motif chemokine receptor 2): disease progression, ISO PMID:21356370
- CCL5 (C-C motif chemokine ligand 5): IEP PMID:20350425
- MBL2 (mannose binding lectin 2): IEP PMID:19804807
